Gene set: SNW1 complex
Species: Homo sapiens
Database: Harmonizome dataset CORUM Protein Complexes
Link: http://mips.helmholtz-muenchen.de/genre/proj/corum/complexdetails.html?id=1335
Set type: protein complex
Association: protein-protein complex associations from curated complexes
Measurement: association by literature curation

Genes (18):
ABCF2 CDC5L DDB1 DDX23 EEF1A1 EEF1G EFTUD2 HNRNPU HSPA5 MATR3 MSH2 PFKL PRPF8 SFPQ SNRNP200 SNW1 TUBB UBR5
